Organism: Mus musculus
Source: CellMarker 2.0
Tissue: Adipose tissue
Condition: normal

Marker genes (199):
- Enah: single-cell sequencing (PMID 29925944)
- Igsf3: single-cell sequencing (PMID 29925944)
- Csnk1a1: single-cell sequencing (PMID 29925944)
- Pdgfrb: single-cell sequencing (PMID 29925944)
- Serf1: single-cell sequencing (PMID 29925944)
- Mafb: single-cell sequencing (PMID 29925944)
- Aoc3: single-cell sequencing (PMID 29925944)
- Apbb1ip: single-cell sequencing (PMID 29925944)
- Adam12: single-cell sequencing (PMID 29925944)
- Itm2a: single-cell sequencing (PMID 29925944)
- Ifngr2: single-cell sequencing (PMID 29925944)
- mt-Co3: single-cell sequencing (PMID 29925944)
- Gpm6b: single-cell sequencing (PMID 29925944)
- Cacna1g: single-cell sequencing (PMID 29925944)
- Rassf2: single-cell sequencing (PMID 29925944)
- Lbh: single-cell sequencing (PMID 29925944)
- Col18a1: single-cell sequencing (PMID 29925944)
- Gadd45b: single-cell sequencing (PMID 29925944)
- mt-Cytb: single-cell sequencing (PMID 29925944)
- Scg3 (secretogranin III): single-cell sequencing (PMID 29925944)
- Myo1b: single-cell sequencing (PMID 29925944)
- Col4a2: single-cell sequencing (PMID 29925944)
- Psap: single-cell sequencing (PMID 29925944)
- Fhl2: single-cell sequencing (PMID 29925944)
- Tceal9: reported as Wbp5; single-cell sequencing (PMID 29925944)
- Rbp1: single-cell sequencing (PMID 29925944)
- Tmed9: single-cell sequencing (PMID 29925944)
- Alx4: single-cell sequencing (PMID 29925944)
- Mmp14 (matrix metallopeptidase 14 (membrane-inserted)): single-cell sequencing (PMID 29925944)
- Txndc5: single-cell sequencing (PMID 29925944)
- Mrfap1: single-cell sequencing (PMID 29925944)
- Tubb5: single-cell sequencing (PMID 29925944)
- Col15a1: single-cell sequencing (PMID 29925944)
- Nrep: single-cell sequencing (PMID 29925944)
- Tusc3: single-cell sequencing (PMID 29925944)
- Srpx: single-cell sequencing (PMID 29925944)
- Peg3: single-cell sequencing (PMID 29925944)
- Scarf2: single-cell sequencing (PMID 29925944)
- Enpep: single-cell sequencing (PMID 29925944)
- Arhgap32 (Rho GTPase activating protein 32): single-cell sequencing (PMID 29925944)
- Lpl: single-cell sequencing (PMID 29925944)
- Dpysl3: single-cell sequencing (PMID 29925944)
- Plekha6 (pleckstrin homology domain containing A6): single-cell sequencing (PMID 29925944)
- Ech1: single-cell sequencing (PMID 29925944)
- Nxn: single-cell sequencing (PMID 29925944)
- Ccnd2: single-cell sequencing (PMID 29925944)
- Ptger3: single-cell sequencing (PMID 29925944)
- Cd63: single-cell sequencing (PMID 29925944)
- Phlda3: single-cell sequencing (PMID 29925944)
- Lrrc15: single-cell sequencing (PMID 29925944)
- Rcn1: single-cell sequencing (PMID 29925944)
- Fus: single-cell sequencing (PMID 29925944)
- Tpbg (trophoblast glycoprotein): single-cell sequencing (PMID 29925944)
- Mdk: single-cell sequencing (PMID 29925944)
- Enpp2: single-cell sequencing (PMID 29925944)
- Gas1: single-cell sequencing (PMID 29925944)
- Adgrl1: single-cell sequencing (PMID 29925944)
- Timp1: single-cell sequencing (PMID 29925944)
- Angptl4: single-cell sequencing (PMID 29925944)
- Col6a2: single-cell sequencing (PMID 29925944)
- Lmna: single-cell sequencing (PMID 29925944)
- Mme: single-cell sequencing (PMID 29925944)
- Fgf10 (fibroblast growth factor 10): single-cell sequencing (PMID 29925944)
- Eeig2: single-cell sequencing (PMID 29925944)
- Fscn1: single-cell sequencing (PMID 29925944)
- Angptl2 (angiopoietin-like 2): single-cell sequencing (PMID 29925944)
- Fkbp10: single-cell sequencing (PMID 29925944)
- Lum: single-cell sequencing (PMID 29925944)
- Hc: single-cell sequencing (PMID 29925944)
- Col5a3: single-cell sequencing (PMID 29925944)
- Nr2f2 (nuclear receptor subfamily 2, group F, member 2): single-cell sequencing (PMID 29925944)
- Palld: single-cell sequencing (PMID 29925944)
- Adgra2: single-cell sequencing (PMID 29925944)
- Dipk1b: reported as Fam69b; single-cell sequencing (PMID 29925944)
- Col5a2: single-cell sequencing (PMID 29925944)
- Vwa1: single-cell sequencing (PMID 29925944)
- Arid5b: single-cell sequencing (PMID 29925944)
- Acot7: single-cell sequencing (PMID 29925944)
- Ccdc50: single-cell sequencing (PMID 29925944)
- Spop: single-cell sequencing (PMID 29925944)
- Cthrc1: single-cell sequencing (PMID 29925944)
- Ckap4: single-cell sequencing (PMID 29925944)
- Penk: single-cell sequencing (PMID 29925944)
- Lamb1: single-cell sequencing (PMID 29925944)
- Eva1b: single-cell sequencing (PMID 29925944)
- Agap1 (ArfGAP with GTPase domain, ankyrin repeat and PH domain 1): single-cell sequencing (PMID 29925944)
- Nxph3: single-cell sequencing (PMID 29925944)
- Gsto1: single-cell sequencing (PMID 29925944)
- Irs2: single-cell sequencing (PMID 29925944)
- Pgrmc1: single-cell sequencing (PMID 29925944)
- Ssr2: single-cell sequencing (PMID 29925944)
- Map2 (microtubule-associated protein 2): single-cell sequencing (PMID 29925944)
- Sep11: single-cell sequencing (PMID 29925944)
- Sh3bgrl3: single-cell sequencing (PMID 29925944)
- Ptms: single-cell sequencing (PMID 29925944)
- C1qtnf12: reported as Fam132a; single-cell sequencing (PMID 29925944)
- Sep9: single-cell sequencing (PMID 29925944)
- Tpm4: single-cell sequencing (PMID 29925944)
- Sat1 (spermidine/spermine N1-acetyl transferase 1): single-cell sequencing (PMID 29925944)
- Gpr153: single-cell sequencing (PMID 29925944)
- Neat1: single-cell sequencing (PMID 29925944)
- Col3a1: single-cell sequencing (PMID 29925944)
- P3h1: single-cell sequencing (PMID 29925944)
- Frem1: single-cell sequencing (PMID 29925944)
- Marcksl1: single-cell sequencing (PMID 29925944)
- Ptprs: single-cell sequencing (PMID 29925944)
- Fabp4 (fatty acid binding protein 4, adipocyte): single-cell sequencing (PMID 29925944)
- Ddx3x: single-cell sequencing (PMID 29925944)
- Eid1 (EP300 interacting inhibitor of differentiation 1): single-cell sequencing (PMID 29925944)
- Btg1: single-cell sequencing (PMID 29925944)
- Kdelr3: single-cell sequencing (PMID 29925944)
- Cdh11: single-cell sequencing (PMID 29925944)
- Map4k4: single-cell sequencing (PMID 29925944)
- Ifi27: single-cell sequencing (PMID 29925944)
- Nherf2: single-cell sequencing (PMID 29925944)
- Cald1: single-cell sequencing (PMID 29925944)
- Rbm39: single-cell sequencing (PMID 29925944)
- Adam23: single-cell sequencing (PMID 29925944)
- Tmem119: single-cell sequencing (PMID 29925944)
- Plin2: single-cell sequencing (PMID 29925944)
- Tagln2: single-cell sequencing (PMID 29925944)
- Rcn3: single-cell sequencing (PMID 29925944)
- Noct: single-cell sequencing (PMID 29925944)
- Rhob: single-cell sequencing (PMID 29925944)
- Idh2: single-cell sequencing (PMID 29925944)
- Sparcl1: single-cell sequencing (PMID 29925944)
- Pth1r: single-cell sequencing (PMID 29925944)
- Gria3 (glutamate receptor, ionotropic, AMPA3 (alpha 3)): single-cell sequencing (PMID 29925944)
- Calm3: single-cell sequencing (PMID 29925944)
- Auts2: single-cell sequencing (PMID 29925944)
- Col4a1: single-cell sequencing (PMID 29925944)
- Lix1l: single-cell sequencing (PMID 29925944)
- Ldha (lactate dehydrogenase A): single-cell sequencing (PMID 29925944)
- Tagln: single-cell sequencing (PMID 29925944)
- Mettl9: single-cell sequencing (PMID 29925944)
- Egr2: single-cell sequencing (PMID 29925944)
- Cotl1: single-cell sequencing (PMID 29925944)
- Clk1 (CDC-like kinase 1): single-cell sequencing (PMID 29925944)
- Pofut2: single-cell sequencing (PMID 29925944)
- Rnf144a: single-cell sequencing (PMID 29925944)
- Col27a1: single-cell sequencing (PMID 29925944)
- Frmd4b: single-cell sequencing (PMID 29925944)
- Gsc: single-cell sequencing (PMID 29925944)
- Emilin1: single-cell sequencing (PMID 29925944)
- Colec12: single-cell sequencing (PMID 29925944)
- Hmcn1: single-cell sequencing (PMID 29925944)
- Itga2b: single-cell sequencing (PMID 29925944)
- Creg1: single-cell sequencing (PMID 29925944)
- Snhg18: single-cell sequencing (PMID 29925944)
- Col1a2: single-cell sequencing (PMID 29925944)
- Abca8a: single-cell sequencing (PMID 29925944)
- Ednra: single-cell sequencing (PMID 29925944)
- Btg2: single-cell sequencing (PMID 29925944)
- Epas1: single-cell sequencing (PMID 29925944)
- Postn: single-cell sequencing (PMID 29925944)
- Ivns1abp: single-cell sequencing (PMID 29925944)
- Bmper: single-cell sequencing (PMID 29925944)
- Hspg2: single-cell sequencing (PMID 29925944)
- Sdc1: single-cell sequencing (PMID 29925944)
- Lama2: single-cell sequencing (PMID 29925944)
- Gng11: single-cell sequencing (PMID 29925944)
- Tcf4: single-cell sequencing (PMID 29925944)
- Clmp: single-cell sequencing (PMID 29925944)
- Fbln7: single-cell sequencing (PMID 29925944)
- Siva1: single-cell sequencing (PMID 29925944)
- Rrbp1: single-cell sequencing (PMID 29925944)
- Sgk1: single-cell sequencing (PMID 29925944)
- Rnf149: single-cell sequencing (PMID 29925944)
- Angpt2: single-cell sequencing (PMID 29925944)
- Pear1: single-cell sequencing (PMID 29925944)
- Ctsk: single-cell sequencing (PMID 29925944)
- Sh3pxd2a: single-cell sequencing (PMID 29925944)
- Rgs2: single-cell sequencing (PMID 29925944)
- P3h3: single-cell sequencing (PMID 29925944)
- Crtap (cartilage associated protein): single-cell sequencing (PMID 29925944)
- Abracl: single-cell sequencing (PMID 29925944)
- Mfap2 (microfibrillar-associated protein 2): single-cell sequencing (PMID 29925944)
- Serpine1: single-cell sequencing (PMID 29925944)
- Tcf12: single-cell sequencing (PMID 29925944)
- Fkbp9: single-cell sequencing (PMID 29925944)
- Gucy1a1: reported as Gucy1a3; single-cell sequencing (PMID 29925944)
- Fmo1: single-cell sequencing (PMID 29925944)
- Col13a1: single-cell sequencing (PMID 29925944)
- Hmgn1: single-cell sequencing (PMID 29925944)
- Mmp19: single-cell sequencing (PMID 29925944)
- Tpm2: single-cell sequencing (PMID 29925944)
- Lgals1: single-cell sequencing (PMID 29925944)
- Anxa5: single-cell sequencing (PMID 29925944)
- Col1a1: single-cell sequencing (PMID 29925944)
- Egflam: single-cell sequencing (PMID 29925944)
- Pebp1: single-cell sequencing (PMID 29925944)
- Adamts12: single-cell sequencing (PMID 29925944)
- mt-Nd4: single-cell sequencing (PMID 29925944)
- Myl12a: single-cell sequencing (PMID 29925944)
- Slc25a51: single-cell sequencing (PMID 29925944)
- Cd36: single-cell sequencing (PMID 29925944)
- Ldhb (lactate dehydrogenase B): single-cell sequencing (PMID 29925944)
- Gna12: single-cell sequencing (PMID 29925944)
- Slit2: single-cell sequencing (PMID 29925944)

Cell type: Schwalie et al.Nature.G2, Adipose tissue
Papers: A stromal cell population that inhibits adipogenesis in mammalian fat depots. Nature 2018 (PMID 29925944)
